DNA 5-methylcytosine dioxygenase activity
Xenopus tropicalis, Gene Ontology annotations

Catalysis of the reaction: 5-methylcytosine (5mC) in DNA + 2-oxoglutarate + O2 = 5-hydroxymethylcytosine (5hmC) in DNA + succinate + CO2. This reaction is the first step in the removal of cytosine methylated on position 5 in double-stranded DNA. This activity can iteratively oxidize 5hmC to 5-formylcytosine (5fC) and to 5-carboxylcytosine (5caC).

Identifier: GO:0070579
Parent terms: is a 2-oxoglutarate-dependent dioxygenase activity; is a catalytic activity, acting on DNA
Aspect: molecular function
Evidence codes: IBA biological aspect of ancestor; IDA direct assay; IEA electronic annotation

Genes annotated directly (2):
- tet2 (tet methylcytosine dioxygenase 2): enables, IEA; IBA
- tet3 (tet methylcytosine dioxygenase 3): enables, IDA PMID:23217707; IEA; IBA
